FLPL
Caenorhabditis elegans, WormBase anatomy annotations

Neuron, ciliated ending in head, no supporting cells, associated with ILso

Identifier: WBbt:0004798
Parent terms: is a head neuron; is a FLP

Genes expressed here (52):
- sto-5 (Band 7 domain-containing protein): WBPaper00055360
- che-2 (WD_REPEATS_REGION domain-containing protein): WBPaper00003761
- flp-21 (GLGPRPLRF-amide): WBPaper00024197; WBPaper00050713
- che-7 (Innexin): WBPaper00034741
- unc-47 (Vesicular GABA transporter): WBPaper00050266 | enriched, WBPaper00061340
- hpo-30 (Clc-like protein): WBPaper00043988 | enriched, WBPaper00061340; WBPaper00065841
- gab-1 (Gamma-aminobutyric acid receptor subunit beta): WBPaper00050266 | enriched, WBPaper00065841
- mec-3 (Mechanosensory protein 3): WBPaper00001237; WBPaper00060123; WBPaper00060815 | enriched, WBPaper00061340; WBPaper00065841
- mec-10 (Degenerin mec-10): WBPaper00001871; WBPaper00036335 | enriched, WBPaper00065841
- nssp-76 (Activin_recp domain-containing protein): WBPaper00005356
- glr-8 (Ionotropic glutamate receptor L-glutamate and glycine-binding domain-containing protein): WBPaper00060815
- hmbx-1 (Homeobox-containing protein 1): WBPaper00060123 | enriched, WBPaper00065841
- lgc-53 (Neur_chan_memb domain-containing protein): WBPaper00050525
- nlp-18 (Neuropeptide-Like Protein): WBPaper00062494 | enriched, WBPaper00065841
- bicd-1 (Protein bicaudal D homolog): WBPaper00037977; WBPaper00055360
- mec-7 (Tubulin beta-1 chain): WBPaper00001829; WBPaper00002018 | enriched, WBPaper00061340; WBPaper00065841 | uncertain, WBPaper00001570
- dsc-1 (Homeobox protein dsc-1): WBPaper00026870
- lin-41 (Protein lin-41): WBPaper00061922
- egl-43 (Zinc finger protein egl-43): WBPaper00003422 | enriched, WBPaper00061340; WBPaper00065841
- dop-6 (G-protein coupled receptors family 1 profile domain-containing protein): WBPaper00060815
- unc-8 (Degenerin unc-8): WBPaper00002646
- osg-1 (Rho guanine nucleotide exchange factor osg-1): WBPaper00046168
- che-3 (Cytoplasmic dynein 2 heavy chain 1): WBPaper00004136
- srx-113 (7TM GPCR serpentine receptor class x (Srx) domain-containing protein): WBPaper00053510; WBPaper00060815
- npr-12 (G-protein coupled receptors family 1 profile domain-containing protein): WBPaper00053516
- nlp-69 (Neuropeptide-Like Protein): WBPaper00040420
- egl-44 (TEA domain-containing protein;Transcription enhancer factor-like protein egl-44): WBPaper00055360; WBPaper00004624
- ocr-2 (Ion transport domain-containing protein): WBPaper00060815
- ncr-1 (NPC intracellular cholesterol transporter 1 homolog 1): WBPaper00024550
- tbb-4 (Tubulin beta-4 chain): WBPaper00036195
- let-60 (Ras protein let-60): WBPaper00003049
- cam-1 (Tyrosine-protein kinase receptor cam-1): WBPaper00003851
- inx-7 (Innexin;Innexin-7): WBPaper00034741
- oig-8 (Ig-like domain-containing protein): WBPaper00051345 | enriched, WBPaper00065841
- egl-46 (Transcription factor egl-46): WBPaper00055360; WBPaper00004624; WBPaper00006247; 1 more | enriched, WBPaper00061340; WBPaper00065841
- degt-1 (Acid-sensing ion channel 1): WBPaper00036335
- pezo-1 (Piezo-type mechanosensitive ion channel component 1): WBPaper00062438
- unc-62 (Homeobox protein unc-62): WBPaper00048777; WBPaper00060123 | enriched, WBPaper00061340
- srh-130 (Serpentine Receptor, class H): WBPaper00053510
- mec-19 (uncharacterized protein): WBPaper00040420 | enriched, WBPaper00065841
- eat-4 (Major facilitator superfamily (MFS) profile domain-containing protein;putative vesicular glutamate transporter eat-4): WBPaper00003349; WBPaper00044482; WBPaper00060815 | enriched, WBPaper00065841
- dma-1 (LRRCT domain-containing protein): WBPaper00040470; WBPaper00055360; WBPaper00060449 | enriched, WBPaper00061340; WBPaper00065841
- des-2 (Acetylcholine receptor DES-2-like protein;Acetylcholine receptor subunit alpha-type des-2): WBPaper00003338 | enriched, WBPaper00061340; WBPaper00065841
- flp-4 (FMRF-Like Peptide): WBPaper00024197; WBPaper00055360 | enriched, WBPaper00065841
- pdfr-1 (Calcitonin receptor-like protein 1): WBPaper00031656
- npr-2 (G-protein coupled receptors family 1 profile domain-containing protein): WBPaper00046166 | enriched, WBPaper00065841
- asic-1 (Degenerin-like protein asic-1): WBPaper00045291; WBPaper00064563 | enriched, WBPaper00065841
- glr-4 (GLutamate Receptor family (AMPA)): WBPaper00004567; WBPaper00060815 | enriched, WBPaper00065841
- lgc-37 (Ligand-Gated ion Channel): WBPaper00050266 | enriched, WBPaper00065841
- unc-9 (Innexin;Innexin unc-9): WBPaper00034741
- unc-86 (Transcription factor unc-86): WBPaper00001357; WBPaper00060123; WBPaper00060815 | enriched, WBPaper00061340
- osm-9 (Ion transport domain-containing protein): WBPaper00002930

Genes expressed here: WBPaper00060123 (16):
- ceh-21 (Homeobox protein ceh-21)
- ceh-30 (Homeobox protein ceh-30)
- ceh-44 (Homeobox protein cut-like ceh-44)
- ceh-20 (Homeobox protein ceh-20)
- ceh-39 (Homeobox protein ceh-39)
- ceh-82 (Homeobox domain-containing protein)
- ceh-74 (Homeobox domain-containing protein)
- zfh-2 (Zinc Finger and Homeobox;Zinc finger homeobox protein 4;Zinc finger protein)
- ceh-48 (One cut domain family member)
- ceh-89 (Homeodomain-only protein)
- ceh-58 (Homeobox domain-containing protein)
- ceh-100 (Homeobox domain-containing protein)
- ceh-41 (Homeobox domain-containing protein)
- ceh-18 (Homeobox protein ceh-18;POU domain protein)
- ceh-88 (Homeobox domain-containing protein)
- ceh-38 (Homeobox protein ceh-38;One cut domain family member)

Genes expressed here: enriched, WBPaper00061340 (266):
pals-8, F56F10.2, F10E7.11, daf-1, npr-23, gcy-28, F21A9.1, Y37E11B.1, Y48G1C.6, ptrg-1, kin-36, saeg-1, mam-8, H24K24.2, eat-16, snn-1, K03A11.5, Y57G11C.22, his-5, nhl-3, snt-4, Y53H1A.7, pfut-1, C16C4.17, unc-43,
C35D10.12, B0563.8, D1044.1, pac-1, rimb-1, Y41D4B.15, taf-3, cnd-1, klp-11, syd-1, T28D6.5, rab-6.2, B0416.4, F54D5.2, zyg-11, vab-1, T22F7.3, his-41, hil-7, sng-1, F38G1.3, K10G9.2, F38B7.2, Y39A1A.27, D2024.1,
apt-9, F38B6.6, oga-1, ugt-52, ceh-86, Y44A6B.3, col-124, M106.2, C05D9.4, C08G9.1, Y38H6C.8, lgc-6, zhp-3, R107.5, W07G4.5, cmk-1, T22F3.2, gpr-158, srh-211, klp-12, mef-2, F17C11.12, C36A4.11, rfip-2, W05E10.2,
R07A4.2, gsto-3, K01F9.2, acr-12, Y59A8B.21, arrd-8, F45E4.6, C53A5.9, T23B3.2, C31H1.1, T28D6.4, Y37E11AL.2, Y73F8A.5, mbl-1, ZK287.1, ugt-50, alr-1, F53F4.15, C09B7.2, R04A9.3, his-35, cyp-13A5, F30F8.5, zig-8, mcu-1,
F45E1.1, eif-2Bbeta, syp-3, cosa-1, Y57G11C.5, C04C3.4, C30A5.16, Y75B8A.6, npp-5, syx-6, egl-21, lfi-1, hsf-1, cccp-1, F53F10.8, F09A5.3, T10H9.1, pigk-1, ctsa-1.1, ugt-39, rep-1, frm-4, mrp-7, cmd-1, tbc-18,
cutl-26, snb-1, lst-5, C01G6.4, tomm-20, gpc-2, mec-12, nhr-180, edc-3, F31E3.2, unc-1, T08G2.2, ccch-5, C08F1.8, Y92H12BL.1, T19H5.6, C50E3.6, C17B7.9, Y42H9AR.5, M04F3.5, rga-9, nssp-61, ubh-1, nmtn-1, col-114,
cdka-1, F47G3.4, Y67A10A.7, T27C5.12, C42D4.18, ccdc-149, unc-24, fbxc-32, aex-5, mys-4, ceh-79, lin-5, Y58A7A.1, ccb-1, M02D8.5, T02E1.8, C46C11.3, F37F2.2, T14G11.1, F32D8.11, F09D12.2, imph-1, C17H11.2, spig-12, Y54G2A.44,
K05F1.6, M04C9.1, dlhd-1, Y44A6C.1, T01B6.1, ppk-2, ceh-5, nhr-59, tbc-7, Y106G6G.2, F14D2.19, Y38C1BA.1, F19B10.13, srh-246, cst-2, cdgs-1, his-37, cdh-8, F54E4.3, syd-9, T08A9.13, ztf-9, unc-41, C16E9.2, gly-13,
T10B5.4, sbt-1, egrh-3, F35H12.5, ZC443.4, oig-1, lat-2, rbc-1, hal-3, ZK867.2, lntl-1, T06F4.1, C10E2.2, ncam-1, rab-3, F39B2.3, F13E9.11, C14A11.5, papl-1, acr-11, pdl-1, pqn-71, ugt-48, cla-1, sax-7,
jac-1, jnk-1, adbp-1, C09E7.10, F22F1.2, dbd-11, tbcb-1, rabs-5, F46H5.5, apd-3, dhhc-2, skpo-2, F41H10.3, Y71H2AM.14, Y9C12A.1, cest-34, mec-6, idpb-2, pct-1, F29B9.1, jip-1, H01G02.3, svop-1, nssp-65, ZK1225.2,
cnk-1, ZC239.16, rcan-1, C13F10.1, lgl-1, F42C5.9, Y116F11A.6, Y54E10BL.3, fdps-1, F42F12.14, Y71F9AL.10, nssp-73, C50B8.6, cdh-1, F58E2.5, cnt-1

Genes expressed here: enriched, WBPaper00061340; WBPaper00065841 (22):
B0507.3, C03A3.1, C05G5.3, C31H2.14, deg-3, egl-23, F18A11.5, F20D6.8, F46G11.4, fmil-1, glb-9, gnrr-5, K09E2.1, M01H9.4, mps-1, nep-11, R10E11.5, rin-1, T10G3.8, tiam-1, unc-7, zig-1

Genes expressed here: enriched, WBPaper00065841 (159):
dop-1, F36H9.7, M01H9.10, valv-1, del-1, octr-1, ddr-1, lgc-12, C06E4.2, aqp-6, twk-14, unc-68, best-22, nssp-56, T04B2.3, wee-1.2, glb-24, idpp-5, wrt-9, T10H10.2, srab-9, nlp-47, F40A3.7, lgc-40, dgk-5,
acp-2, F19D8.2, nlp-50, Y102E9.6, lgc-21, F55A11.11, bath-37, cpg-23, gfrl-1, pes-7, B0379.1, mtcl-1, F15G9.1, ZK154.1, C06C3.3, F59B10.4, acr-17, cutl-22, F08G12.1, F01D5.8, H37A05.4, F58H1.7, exl-1, shk-1, F49E10.4,
tyra-2, egl-36, T25B9.5, hum-5, BE10.4, snt-6, ZC449.8, acr-24, linc-19, fard-1, srlf-27, frpr-21, npr-34, BE10.3, Y48G10A.6, kcnl-4, gbb-1, hst-3.2, Y39A3B.1, unc-2, R07B7.6, kcnl-1, lgc-42, K03H9.3, vpat-1,
npr-26, glb-16, ZK673.1, M03E7.1, talp-3, F52H2.3, sptl-2, F22F7.8, cpna-4, T25B2.2, C37C3.9, linc-40, mec-9, nssp-11, acr-9, deg-1, Y71H2AR.2, col-115, slc-17.5, ZK813.4, dapk-1, B0198.3, adm-2, C02B10.3, twk-3,
bgnt-1.2, C33G3.4, F45H10.5, R03G8.6, nssp-44, B0507.9, igcm-4, hot-4, BE10.7, Y82E9BL.18, ZK899.7, exc-5, mec-17, linc-15, K11H12.9, nlp-66, cah-2, tyra-3, strt-10, kpc-1, sul-3, sec-15, npr-43, ZK721.4, aman-3,
lgc-30, F17H10.2, ZC449.1, odr-2, T05C12.11, C07E3.10, C01G5.25, F49H12.3, Y50E8A.12, lgc-41, npr-37, frpr-9, F46B6.2, gbb-2, agmo-1, C44H4.8, frpr-12, ZK721.3, F32B5.2, dop-4, nssp-3, lge-1, mctp-1, C08G5.6, Y43F8C.24,
lev-1, acs-24, rnp-9, glb-11, scd-2, clh-1, Y113G7A.14, cal-4, H10D18.6
